Disease: Structural Heart Defects and Renal Anomalies Syndrome
Species: Homo sapiens
Database: Rat Genome Database disease ontology annotations
Identifier: DOID:9005528
Synonyms: SHDRA; TMEM260-related condition
Parent terms: is a congenital heart disease; is a syndrome; is a Urogenital Abnormalities
Evidence codes: IAGP association of genotype and phenotype

Genes annotated directly (1):
- TMEM260 (transmembrane protein 260): IAGP from ClinVar; IAGP from OMIM; IAGP from ClinVar PMID:25741868; 2 more
